cyclin-dependent protein serine/threonine kinase regulator activity
Sus scrofa, Gene Ontology annotations

Modulates the activity of a cyclin-dependent protein serine/threonine kinase, enzymes of the protein kinase family that are regulated through association with cyclins and other proteins.

Identifier: GO:0016538
Parent terms: is a cyclin-dependent protein kinase regulator activity
Child terms with annotated genes: cyclin-dependent protein serine/threonine kinase inhibitor activity (12); cyclin-dependent protein serine/threonine kinase activator activity (14)
Aspect: molecular function
Evidence codes: IBA biological aspect of ancestor; IEA electronic annotation

Genes annotated directly (1):
- CCND1 (cyclin D1): enables, IBA; IEA

Genes annotated directly: enables, IEA (10):
- CCNT2 (cyclin T2)
- A0A286ZHX0
- CCNT1 (cyclin T1)
- A0A8W4FNH2
- CKS1B (CDC28 protein kinase regulatory subunit 1B)
- CCNB1 (cyclin B1)
- CKS2 (CDC28 protein kinase regulatory subunit 2)
- CCNB2 (cyclin B2)
- CCNK (cyclin K)
- CCNA2 (cyclin A2)

Genes annotated directly: enables, IBA (14):
- CCNA1 (cyclin A1)
- CCNB3 (cyclin B3)
- CCND2 (cyclin D2)
- CCND3 (cyclin D3)
- CCNE1 (cyclin E1)
- CCNF (cyclin F)
- CCNG2 (cyclin G2)
- CCNI (cyclin I)
- CCNJL (cyclin J like)
- CCNO (cyclin O)
- CCNP (cyclin P)
- CNPPD1 (cyclin Pas1/PHO80 domain containing 1)
- F1RJV0
- LOC110259300

Genes annotated directly: enables, IEA; IBA (6):
- CCNL2 (cyclin L2)
- CCNE2 (cyclin E2)
- CCNL1 (cyclin L1)
- CCNC (cyclin C)
- CCNH (cyclin H)
- CCNQ (cyclin Q)

Further genes annotated to more specific terms (16):
- ANKRD42 (ankyrin repeat domain 42)
- CCNYL1 (cyclin Y like 1)
- INCA1 (inhibitor of CDK, cyclin A1 interacting protein 1)
- CDKN2D (cyclin dependent kinase inhibitor 2D)
- CDKN2A (cyclin dependent kinase inhibitor 2A)
- KAT2B (lysine acetyltransferase 2B)
- CDKN1A (cyclin dependent kinase inhibitor 1A)
- CDKN1B (cyclin dependent kinase inhibitor 1B)
- HEXIM2 (HEXIM P-TEFb complex subunit 2)
- HEXIM1 (HEXIM P-TEFb complex subunit 1)
- CDK5R2 (cyclin dependent kinase 5 regulatory subunit 2)
- CDKN2C (cyclin dependent kinase inhibitor 2C)
- CDK5R1 (cyclin dependent kinase 5 regulatory subunit 1)
- CASP3 (caspase 3)
- CDKN1C (cyclin dependent kinase inhibitor 1C)
- MNAT1 (MNAT1 component of CDK activating kinase)
